Organism: Homo sapiens
Source: Harmonizome dataset LINCS KinomeScan Kinase Inhibitor Targets
Set type: small molecule
Association: kinase-small molecule associations by percent inhibition of kinase by small molecule
Measurement: chemical bioactivity

Genes (20):
ERBB3, EGFR, STK24, MAP4K5, SLK, STK3, STK26, BLK, LCK, MAP3K3, BTK, MAP3K4, MAP4K2, AXL, TNIK, MAP4K4, MINK1, MERTK, NUAK2, GAK

Set: Neratinib
A quinoline compound having a cyano group at the 3-position, a 3-chloro-4-(2-pyridylmethoxy)anilino group at the 4-position, a 4-dimethylamino-trans-but-2-enamido group at the 6-position, and an ethoxy group at the 7-position. (Chemical Entities of Biological Interest Ontology, CHEBI_61397)
